Gene set: DNA-binding transcription factor binding
Species: Homo sapiens
Database: Harmonizome dataset GO Molecular Function Annotations 2023
Link: http://amigo.geneontology.org/amigo/term/GO:0140297
Set type: molecular function
Association: gene-molecular function associations from curated gene annotations
Measurement: association by literature curation

Genes (283):
ADD1, AHR, AKR1B1, ANKRD1, ANKRD2, ARNT, ASCL1, ATF2, ATF4, AZF1, BBS1, BBS10, BBS2, BBS4, BBS5, BBS7, BCL2, BCL3, BCL6, BCOR, BEX1, BHLHE40, BHLHE41, BMAL1, CARM1,
CBX5, CCNT1, CD34, CEBPA, CEBPG, CENPF, CGGBP1, CHCHD2, CHD4, CIITA, CNOT7, CREB1, CREBBP, CREM, CRKL, CRTC1, CRTC2, CRTC3, CRX, CSNK2B, CSRP3, CTBP1, CTBP2, CTNNB1, CXXC5,
DACT1, DAPK3, DAXX, DAZAP2, DDIT3, DDRGK1, DDX20, DGKQ, DHX9, DMAP1, DNMT3A, DUSP26, E2F1, E4F1, EBF4, EGR2, EIF4E, ELK1, EOMES, EP300, EPAS1, ESRRB, ETS1, ETS2, FBP1,
FHL2, FIGLA, FIZ1, FLNA, FOS, FOXC1, FOXH1, FOXO4, GATA1, GATA2, GATA3, GATA4, GATA6, GFI1B, GPI, GSC, GSK3B, GTF2B, GTF2I, HAND1, HAND2, HCFC1, HCLS1, HDAC1, HDAC11,
HDAC2, HDAC3, HDAC4, HDAC5, HDAC8, HDAC9, HES1, HES6, HEY1, HEY2, HHEX, HIF1A, HIPK2, HIRA, HMGA2, HMGB1, HNF4A, HOXA7, HOXC13, HSPB1, ID2, IFI27, ISL1, JUN, JUP,
KAT2A, KAT2B, KAT5, KAT6A, KAT8, KDM1A, KEAP1, KLF4, LDB1, LHX3, LMO1, LMO2, LMO3, LYAR, MAD2L2, MAGEA2, MAP3K10, MAPK3, MAX, MDFIC, MED1, MEF2A, MEF2C, MEF2D, METTL23,
MIXL1, MKKS, MLX, MLXIPL, MTA1, MTA2, MTDH, MYC, MYOCD, MYOD1, NAAA, NBN, NCOR1, NEK6, NEUROD1, NFATC1, NFE2L2, NFE4, NFIA, NFYB, NHLH2, NIF3L1, NKX2-1, NKX2-5, NKX3-1,
NLRP3, NOC2L, NPM1, NR0B1, NUCKS1, PARK7, PARP1, PARP10, PASD1, PBX2P1, PBXIP1, PIAS2, PITX1, PITX2, POU1F1, PPARA, PPARD, PPARG, PPARGC1A, PRDM16, PRDM5, PRKDC, PRRX1, PSG1, PSMC5,
PSMD10, PSMD9, PTMA, PURA, PURB, RB1, RBBP8, RBFOX2, RBPJ, RBX1, RELA, REST, RPS3, RUNX1T1, SCX, SDR16C5, SETD1A, SIK1, SIN3A, SIRT1, SIRT2, SKI, SMAD2, SMAD3, SMARCA1,
SMARCD3, SOST, SOX17, SPEN, SPI1, SRF, SRY, STAT3, STAT5A, STING1, STK4, TAF1, TAF12, TAF7, TAF9, TAL1, TBP, TBX20, TBX3, TBX5, TBX6, TBXT, TCERG1, TCF12, TCF21,
TCF23, TCF3, TCF7L2, TCP10L, TEAD3, TFDP1, TFDP3, TLE1, TP53, TP53BP1, TP73, TRIB1, TRIB2, TTC8, TWIST1, TXLNG, UBXN7, UHRF2, USF1, USF2, VHL, WWP2, YAP1, YWHAZ, YY1,
ZBTB17, ZBTB49, ZBTB7A, ZBTB8A, ZFPM1, ZFPM2, ZMYND8, ZNF653
